# Ruxolitinib

Organism: Homo sapiens
Source: DSigDB
Evidence: text mining of abstracts

Genes named with it (9):
- STAT3 (signal transducer and activator of transcription 3): PMID 21257798, 24778152, 21602517, 24930769, 24497534, 22319590
- TYK2 (tyrosine kinase 2): PMID 23367873, 23367873, 23317159, 22971156, 24252238, 24583800
- JAK3 (Janus kinase 3): PMID 23367873, 24883332, 20363976, 23317159, 22971156, 24583800
- IL3 (interleukin 3): PMID 24081976, 22955920, 24252238, 24252238, 23560534, 22875628
- IL6 (interleukin 6): PMID 21705340, 20130243, 22941906, 22904308, 20363976, 24406841
- JAK1 (Janus kinase 1): PMID 24763226, 22700718, 23238141, 24711661, 23684482, 21257798
- PRSS27 (serine protease 27): PMID 24378116, 22227528, 23537216, 23610611, 21993415, 24290217
- JAK2 (Janus kinase 2): PMID 24856675, 23238141, 22227528, 22507800, 23514013, 24105986
- PHETA1 (PH domain containing endocytic trafficking adaptor 1): PMID 23985569, 23941832, 24164900, 21919691, 21635221, 23406773
